# pleural disease

Organism: Homo sapiens
Source: Alliance of Genome Resources disease annotations
Evidence codes: IEP expression pattern; IMP mutant phenotype

A thoracic disease which may involve inflammation of pleura, collection of air within the pleural cavity, abnormal collection of pleural fluid, abnormal growths on the pleura (pleural tumor) and pleural plaques. The main causes of pleural diseases including pleural effusions are congestive heart failure, malignancy, parapneumonic infections and pulmonary embolism.

Associated genes (8):
- ACE (angiotensin I converting enzyme): marker, IEP PMID:23091417
- ACE2 (angiotensin converting enzyme 2): marker, IEP PMID:23091417
- MIF (macrophage migration inhibitory factor): marker, IEP PMID:17295350
- IL1RN (interleukin 1 receptor antagonist): marker, IEP PMID:8325116
- MMP9 (matrix metallopeptidase 9): marker, IEP PMID:17611666
- MMP2 (matrix metallopeptidase 2): marker, IEP PMID:17611666
- IL15 (interleukin 15): marker, IEP PMID:15072171
- ADA (adenosine deaminase): marker, IEP PMID:27300446; IEP PMID:1689629; IEP PMID:1818842 | implicated, IMP PMID:25547995

Further genes annotated to more specific terms (56):
ADA2 ALOX5 ANXA1 BAP1 BDKRB1 BDKRB2 CCL11 CCL13 CCL22 CCR2 CCR5 CHRNA7 CSF3 CXCL2 DICER1 ELANE ELK3 EMX2 ESR1 EZH2 FGF9 FLCN FMR1 FOXP3 FXR1
FXR2 HMOX1 ICAM1 IL17A IL1B IL27 IL33 IL7R ITGA9 KDM6A LBP MIR192 MIR193A MIR200B MLH1 NCOA2 NF2 NOS2 PLA2G6 PLAU PTAFR PTGS2 SERPINE1 SETD2 SLC7A5
SMO TLR4 TNC TNF TREM1 YY1

Identifier: DOID:1532
Synonyms: disorder of pleura; non-neoplastic pleural disease; pleural diseases
Parent terms: is a lower respiratory tract disease
Child terms with annotated genes: pleurisy (21); pleural tuberculosis (13); pneumothorax (3); pleural empyema (3); pulmonary blastoma (3); Pleural Neoplasms (18); Chylothorax (2)
